Organism: Gallus gallus
Source: Gene Ontology annotations
Aspect: biological process
Evidence codes: IBA biological aspect of ancestor

Genes annotated directly (2):
- TMC1 (transmembrane channel like 1): involved in, IBA
- TMC2 (transmembrane channel like 2): involved in, IBA

GO term: vestibular reflex
A reflex process in which a response to an angular or linear acceleration stimulus begins with an afferent nerve impulse from a receptor in the inner ear and ends with the compensatory action of eye muscles. Signaling never reaches a level of consciousness.
Identifier: GO:0060005
Parent terms: is a reflex
